Organism: Homo sapiens
Source: KEA3, ARCHS4.coexp library
Content: genes co-expressed with the kinase across public RNA-seq samples

Co-expressed genes (300):
ACSBG2, MUC16, TFAMP2, DRICH1, FAM227A, CTAGE1, SPATA6L, FMR1NB, GOLGA6A, TTLL9, GARIN1B, CCDC180, RP1, GOLGA8G, NXF4, SRRM5, CFAP221, PRNT, POLR1HASP, TPPP2, ZNF734P, SIGLECL1, STARD9, CCDC125, PGLYRP3,
TPD52L3, ANKUB1, DNAJC4, MDH1B, MROH9, TEX35, TBC1D3B, RSPH10B2, INTU, DCDC1, TFDP3, BOD1L2, NEK5, HYDIN, TEX9, CCDC33, FBXO15, TXNDC2, TIGD1, DPY19L2P2, SSX3, PRR30, TAB3P1, TNP1, FNDC8,
CFAP100, PFN1P8, FAM216B, GOLGA6L7, KIF27, SPATA31D5P, GARIN3, DYNLRB2, CCDC178, AKAP4, SLC9A9, SPEM1, LRRC37A6P, TOGARAM2, GOLGA2P9, DNAH9, ENPP7P6, FBXO24, MROH7, DNAAF1, TSGA10, STPG3, SPATA3, CCDC190, ENPP7P12,
SPATA18, DNAH6, TBC1D28, IFT172, ODF1, SPEF2, H1-7, ETDB, SMIM23, DNAI4, CEP152, FUNDC2P2, ACTRT2, DNAH11, SPPL2C, CABYR, ACTL7B, AKNAD1, GTF2IP20, CYLC2, OR7E156P, ART2BP, PRM3, CCDC196, GARIN5B,
CFAP65, USP2, CFAP92, OR2H1, CFAP69, TSKS, DNAH12, SAXO2, SPATA19, ECT2L, SPATA31C2, GOLGA6L6, CCDC30, OR4K8P, CFAP47, POTED, ADAM6, TMEM232, SOX30, CCDC185, EFCAB6, DDX4, CFAP206, ZBBX, DNAH5,
UBQLNL, ALMS1, VWA3A, PRM1, WDR49, OR52I2, ACTL7A, CCDC144A, CPAP, HOMER2P2, ANKRD26P1, CCDC146, SPZ1, SPANXN1, TSSK6, TCP11, TEKT1, DYNC2H1, CDHR3, GCG, NWD1, ADGB, DUSP21, SPANXN5, SPATA12,
EFHC1, TBC1D3P1, GIGYF2, CIMAP1D, BPIFA3, APOBEC4, UBE2U, SPATA31D1, IQUB, KIF2B, PRSS58, OR11K1P, CCDC187, KIAA2012, CFAP43, DNAJB8, RGS22, MS4A14, OR4K7P, GOLGA6C, LRTM3, CFAP52, GTF2IP12, DNAI1, PRM2,
FHAD1, NUPR2, ARMC3, SPATA31C1, FAM186A, CCDC162P, MARCHF10, CFAP91, TMEM67, ADAD1, SPATA31A3, MYCBPAP, ODAD2, SPAG17, FAM47E, DNAH7, DNAH2, AGBL2, SPATA31F1, B4GALNT2, NEK10, DNAH10, AK9, DNAH3, SMKR1,
ABCA13, AGAP13P, PPP1R2C, ZCCHC13, FAM187B, RGPD8, IMPDH1P11, TMCO5A, GARIN6, GOLGA6L22, RSPH10B, FAM228B, RGSL1, CALR3, CCDC188, TMEM191C, CCDC169, LELP1, FAM81B, CFAP44, AKR1B15, GOLGA8F, DLEC1, TRIM42, GSG1,
FSCB, SMCP, OR10A7, LINC01347, SSUH2, TTC29, CEP126, AXDND1, FSCN2, FER1L5, GOLGA6D, TSSK1B, UBXN10, GARIN4, TSSK2, GOLGA2P6, ODF2L, SNTN, NEK11, PGK2, RNF133, PCSK4, LARP1BP1, CFAP54, CABS1,
CLMN, CFAP157, GOLGA6B, SLFNL1, LRRC37A4P, EFCAB12, TPH2, LRRC71, GOLGA6L10, CFAP70, ZNF440, TEX38, NSUN4, ARMC2, NXNL2, VN1R32P, HSPA1L, SAXO1, LRRC37A3, SPMIP9, ZDHHC19, SUN5, TTLL8, LRRC37A9P, NUP210P1,
SPAG6, FGFR3P6, TSPAN19, DNAI7, ABT1P1, MBD3L1, TBC1D3P2, GOLGA6L5P, RGPD5, DRC7, CCDC158, GOLGA6L2, RNF151, NPIPB4, GOLGA8T, SPATA31A1, UBQLN3, STK33, MAP3K19, VWA3B, CFAP46, CFAP57, RNASE11, CHST9, CAPS2

Kinase: ULK4 (unc-51 like kinase 4)
